Organism: Homo sapiens
Source: miEAA, miRBase Seed family mature

microRNAs (1):
- hsa-miR-302c-5p

microRNA set: UUAACAU
